Organism: Arabidopsis thaliana
Source: Gene Ontology annotations
Aspect: molecular function
Evidence codes: IBA biological aspect of ancestor; IDA direct assay; IMP mutant phenotype

Genes annotated directly (8):
- AAP1 (amino acid permease 1): enables, IBA
- AAP4 (amino acid permease 4): enables, IDA PMID:7608199
- AAP6 (amino acid permease 6): enables, IDA PMID:12148530; IBA
- AAP8 (amino acid permease 8): enables, IBA
- ANT1 (aromatic and neutral transporter 1): enables, IMP PMID:11299361
- AT2G42005: enables, IDA PMID:27925655; IBA
- AT4G38250: enables, IDA PMID:27925655; IBA
- AT5G65990: enables, IDA PMID:27925655; IBA

Further genes annotated to more specific terms (11):
- AAT1 (amino acid transporter 1)
- AT3G01760
- BAT1
- CAT8 (cationic amino acid transporter 8)
- PROT1 (proline transporter 1)
- PROT2 (proline transporter 2)
- ProT3 (proline transporter 3)
- UMAMIT11 (nodulin MtN21 /EamA-like transporter family protein)
- UMAMIT14 (nodulin MtN21 /EamA-like transporter family protein)
- UMAMIT28 (nodulin MtN21 /EamA-like transporter family protein)
- UMAMIT29 (nodulin MtN21 /EamA-like transporter family protein)

GO term: neutral L-amino acid transmembrane transporter activity
Enables the transfer of neutral L-amino acids from one side of a membrane to the other. Neutral amino acids have side chains with no charge at pH 7.3.
Identifier: GO:0015175
Synonyms: neutral amino acid transmembrane transporter activity
Parent terms: is a amino acid transmembrane transporter activity
Child terms with annotated genes: L-valine transmembrane transporter activity (1); L-glutamine transmembrane transporter activity (7); L-proline transmembrane transporter activity (4); alanine transmembrane transporter activity (3)
